# PD129491

Organism: Homo sapiens
Source: Probes & Drugs

Targets (7):
- HTR3A (5-hydroxytryptamine receptor 3A): biochemical pActivity 7.88; cellular pActivity 7.92
- HTR3B (5-hydroxytryptamine receptor 3B): biochemical pActivity 7.88; cellular pActivity 7.92
- HTR3C (5-hydroxytryptamine receptor 3C): biochemical pActivity 7.88; cellular pActivity 7.92
- HTR3D (5-hydroxytryptamine receptor 3D): biochemical pActivity 7.88; cellular pActivity 7.92
- HTR3E (5-hydroxytryptamine receptor 3E): biochemical pActivity 7.88; cellular pActivity 7.92
- KDM4E (lysine demethylase 4E): biochemical pActivity 4.4
- POLB (DNA polymerase beta): biochemical pActivity 5.75
